LMF2
Homo sapiens, Enrichr library BioPlex 2017

Set type: proteins that physically interact with the named protein or belong to its complex
Resource: http://bioplex.hms.harvard.edu/

Genes (14):
PNLDC1, GRIA3, TCTN2, HMOX2, HTR3A, NCEH1, UPK1A, SEMA7A, SYT3, PLA2G10, IGFBP1, VNN2, GABRE, MPPE1
